# MP_ABNORMAL_T_HELPER_1_CELL_NUMBER

Organism: Mus musculus
Source: MSigDB 2026.2.Mm, Mammalian Phenotype Ontology

anomaly in the number of the subset of the type of T-helper cell whose cytokine production favors cellular immune responses and delayed type hypersensitivity

Members (21):
B2m, Cd274, Dusp14, Il9r, Itgb2, Lgals9, Mbd2, Nkg7, Nlrp3, Nup210, Pdcd1, Reg3g, Slc1a5, Tap1, Tbx21, Tgfb1, Tnfsf12, Unc93b1, Vsig4, Vtcn1, Zranb1

Exact source: MP:0008085
